EP300 (EP300 lysine acetyltransferase) (part 1 of 5)
Homo sapiens, TFLink, small- and large-scale evidence

Targets (17865):
TREM1, CTCFL, RPL4, NR1I3, TAPBPL, KCNK13, RILPL2, NT5C1A, OSBPL9, SAFB, CIP2A, GSDMA, PPP1R12B, ERN1, RTEL1, COL18A1, RRP1B, MAP3K15, BCL2L10, ZNF566, IGKV1-8, CEACAM7, VEGFC, SLC10A1, VIPR2,
FMN1, PHF21A, EIF3D, SFN, SLC25A46, GSTZ1, TRAPPC8, MT1F, GRIPAP1, SCN1A, B4GALNT1, YPEL3, OPALIN, ZNF534, ICMT, NLGN3, CGGBP1, EIF3E, MATCAP2, TNFRSF4, CEBPZOS, PIAS2, LIFR, FOXL1, MAPK4,
PPP2R3C, LRRC45, ABHD18, REXO4, CTNNA3, PRKAA1, TSPAN18, CCDC17, MMP24, RNF208, TGM6, CFTR, FKSG59, EMC7, PDSS2, CD200, SLC35A3, ENO4, SFXN2, GATA5, CCL2, TCF7L2, DNAAF2, IGSF22, PLAC8,
ADAM2, MORN3, ALS2, ZNF407, NLRP13, KCNQ2, RASSF1, PER2, RAB10, NAALAD2, SYT1, CADM4, VEGFB, STKLD1, AZIN1, NT5C1B, RUFY1, FUT6, HCAR1, BORCS6, ZFR, MSLNL, CIMIP4, UBA1, PTTG1,
TRIM29, GANAB, DET1, KRTAP6-1, IGLV1-36, ADAM22, PRKAR2B, ZNF679, RHOD, BDNF, SLC1A7, CYP20A1, TFCP2L1, ANGPTL1, FAM167A, PCDH20, TUSC1, CDC27, TMEM91, ZFYVE16, MIXL1, RBM39, NADK2, MAIP1, COLGALT2,
KRCC1, RNF223, PARD6A, CES3, AP3M1, RFWD3, AIG1, TMEM191C, GIN1, CHAT, TMEM163, SDR9C7, GPR25, IL20RB, APOF, RPIA, DGAT1, FCER2, CYB561A3, ZFP30, SLC2A4, TLCD4-RWDD3, RTL6, KLF3, TOMM20,
GPR152, LRRC14, LRRC74B, SNAPC1, TMEM200B, WDR83OS, PRKX, ATM, EGF, SHISA3, CTSZ, TRAF5, NCOA1, RPS7, OTOGL, SNX11, WNT10B, ETFB, ZNF736, ISCU, FAT1, DERL2, UQCRB, ATP6V0A2, CKLF,
MRPL32, BTN3A2, KMT2A, UBE2W, HSD17B14, INIP, LCN12, CST5, FOXB1, TMEM181, CLK1, EVA1B, ZNF687, HACD2, ETS2, WASHC5, TRA2A, LMAN2L, ABCA8, OPHN1, ENTPD8, GDF3, OTUD7B, STEAP1B, PSMB4,
PCDHB2, RNF181, STT3B, CLEC12B, ZFP62, RBP1, GFRA1, ADCY7, PACS1, KIF11, LGI2, ADGRE3, PTGES3L, WDR27, FDCSP, CD180, UBE2K, PRKACA, UQCC3, ZNF761, LMF1, DCK, PRPF31, ZFPM1, CLP1,
NRP1, CYP11A1, UBXN2A, SLIT1, WRN, GAS7, OS9, HSPA2, ZNF609, HOXB9, UPRT, AOX1, COL8A2, HK3, DUSP13B, ZNF600, ZDHHC6, TMEM179, ASCC1, SPTBN5, SAMTOR, TUB, SEZ6L2, CACNB2, XKR6,
SPATA18, WDHD1, OAZ3, RNF103, RSBN1, RNPEPL1, SYAP1, RHOBTB1, TMEM240, ARL6IP1, PLRG1, KCNH5, TBC1D9, OAT, U2SURP, PRSS48, SPMIP6, C9orf43, HSPA14, NUDT9, ARFGEF1, ADCK1, RSPRY1, CRMP1, BECN1,
PLEK, HECA, USP40, REPIN1, SLX4, FRMPD2, ETF1, KRT35, ABTB3, MAFK, GLT8D1, DDX47, GNMT, ABHD4, NDUFB9, GPR171, APH1A, CPA4, TM9SF4, ATP1B1, COL13A1, IGDCC3, IL31, TMEM63A, TMEM126A,
TNFRSF12A, CKAP4, C19orf38, CHCHD4, TRAJ21, THAP5, FBXO48, IL12RB1, MYH9, SGCD, PNMA1, SPRR2D, RPL36AL, SIRAL1, HEBP2, NOM1, SLU7, INSL5, LSM3, ELFN2, ZNHIT6, ASCC3, REV1, MAP1B, TSR1,
SEPTIN8, PHYKPL, WBP1, TCAF2, LIN37, ACTRT3, PRAME, BDKRB1, PSMD9, TRBV5-7, POU3F3, ZYG11A, OTOF, CFD, ASB13, FPGS, CEP120, UQCC4, VCF2, MYH15, NONO, LRP2, PLCG1, SYT6, APBB3,
MIPEP, ZMYND8, OPN1SW, THOC2, CLSTN2, GADD45GIP1, SPAG9, EBI3, PTK7, SLC47A2, ALPL, ZNF528, ARFGAP1, TAB3, NXNL2, NIN, TINAG, SRSF4, RMDN3, FBP2, ME3, ATP11C, SZT2, NR1H4, OVCH1,
PLPPR4, CAD, CLPSL1, SLC66A2, SUPT5H, TMEM150C, KDM7A, DCUN1D5, PDAP1, ZBBX, OSTN, FDPS, JRKL, TRBJ2-2P, ARL5B, MPL, DEPDC4, WASHC4, RPL22, POGLUT2, MAN2B1, PRMT5, SLC16A10, IMP4, CDKN1A,
TMEM139, DCC, ZKSCAN8, PKD2, SPESP1, OR10S1, FXYD7, GRSF1, ABCB1, ESR2, MED19, ORM2, OSBP, CSE1L, KLHL32, DOK2, RTRAF, VPS11, ANKRD26, CRNKL1, CHAC2, SCYL3, WDR18, UNC79, CATSPERQ,
OPLAH, MPP2, CLDND2, ZNF213, ZNF235, OGFRL1, IRX6, CALR3, TLCD3A, VWA3B, BOD1L1, PIGBOS1, ZNF562, TEAD1, SF1, GRK1, ZNF671, DCLK3, ADAR, BRIP1, GLRX5, PROB1, DYNLL2, MUCL3, SLC38A10,
LTB4R2, TMEM235, IGHD5-12, OLR1, SUZ12, LYG2, DENND1C, IFI16, GPR22, ZNF302, TTC17, IGHV1-45, POLE2, MGST1, EPO, PNMA6F, SPP1, ACTBL2, NIPSNAP3B, BIN2, CTSV, SPATA6, ARHGEF33, HINFP, SF3B3,
PECR, GTF2E1, MUTYH, B2M, BMERB1, CSF1, PRPS1, LTBP3, OTOP1, STAP2, CLDN25, SEMG2, GLTP, PLAGL2, GRPEL1, PTTG1IP, OR52B4, GMPS, PSMD6, ZNF511-PRAP1, CASP3, BSX, SMIM10L2B, SRARP, GIP,
EPS15, CHPF2, CFAP251, MMP11, MSRA, MAGED2, ODAD1, EPHA6, CACNA2D3, COPRS, GSTM1, SLC39A1, ZC3H14, KIF19, KRR1, METTL26, NAA80, CMTM4, MAP7D2, DRAM1, RNFT2, ANKRD42, PIK3C2A, PSMB5, GPR35,
GPRASP3, REEP2, KCNA5, FHAD1, FGF2, MISP3, HAGH, PLS1, AHSA1, SIX4, MISFA, GNAS, CENPS, PTGR1, PPM1K, CNKSR3, HFE, SMAGP, GSKIP, FAM120C, DPP10, PSMD4, STX2, TIMM22, PLAC1,
KDM4D, POMGNT1, MAG, HDC, RAB44, NPPB, FCER1G, GALR1, GZMA, SAP25, TECRL, NT5M, CMC1, TRPM7, PTRHD1, TTC12, SPOCD1, CHRNB4, ZMYND10, GKN2, SSBP3, RIBC2, TOMM20L, FBF1, NEK2,
POU5F1B, WEE1, ZSWIM1, HIP1R, NOX3, CHMP7, PMAIP1, UFSP2, TEX19, PRAM1, COL5A2, TRAJ26, FGD6, SELP, EFNA3, EFHB, MLC1, TOMM40, RCBTB2, VSIG4, LTA4H, OR4P4, PAX8, G6PD, RCOR1,
ZNF473, PGM2, GCHFR, SERPINA9, SPSB4, TOMM6, H2BC12, IL9, OPRL1, PSMD12, NDUFB5, CXCR4, AFTPH, RBL2, HPX, UBE2D3, JUND, CST3, NR5A2, NDUFAF2, CSF2RA, NOXRED1, ARMCX5, SPAG4, TRAJ44,
PLOD2, TEX261, EVPLL, GALNT6, CNN3, WASL, PPDPF, NTPCR, ADAM33, S100A4, HACD4, SYTL5, GSG1L2, EEIG2, SACK1D, MIOS, PRG4, ZGRF1, OLFML2B, RAB3D, GCNT7, POLR2H, THUMPD3, EZR, OR13C2,
CARTPT, POLR3F, IGKV2-30, GOLT1A, RASSF2, SPARCL1, DUSP18, ADGRF1, XIRP1, FOXP1, MEGF6, TSC2, AMOTL2, CD207, NLRP3, AP2M1, NINJ2, MAPRE2, C19orf12, NDUFS7, PPAN, SMARCA1, MTPN, CUX1, PDIK1L,
NCK1, RNASE1, GRK4, AFAP1, ARPC3, ELF2, BZW1, RABL6, CACNA2D1, PZP, FAM241A, CLDN10, PROKR1, HNRNPUL2-BSCL2, FRS2, CHST1, HIRIP3, FHL2, TOMM5, STK26, ACTC1, CLEC4C, PRDX2, ENTHD1, PRB2,
BCL2L13, FKRP, RNF141, PEX6, CLGN, SKAP2, SHANK3, ADTRP, H2AC25, MIIP, PAF1, CYB5R2, P2RX5, ZNF695, COX4I1, TRIM46, TRAJ42, MCTS1, ADAD2, LIMD1, ZBTB43, ZNF607, CMC4, PHAF1, ZSCAN9,
IQCH, ATP5F1E, TEX9, SCP2, NUCLEOLIN, PKM, SLC3A2, PHF21B, POU2F2, MRGPRE, CCL3L1, PRIM2, SMARCD3, TMPRSS11E, TCEAL9, OTUB2, SLC6A11, TMEM151B, NPY2R, PDE6G, MICAL1, ZP3, PPP1R1C, TMEM200C, PINLYP,
DCAF1, UBE3D, RTL1, GFOD1, GMFB, CHMP4C, PHOX2B, MROH1, GABRG1, SPAAR, UBA5, STAB1, PDGFRL, HOXA3, AAAS, SYVN1, TYW1, TMSB4Y, ZNF680, MYNN, SLC25A6, TMEM178B, KCNQ5, TAGLN3, SMAD3,
PROK1, PDCD1LG2, CEP128, RIOK1, ZIM3, ZFP36, THEM5, NAP1L5, HOXD11, NOL12, MRPS31, RNF8, ZNF598, ROPN1L, TOPAZ1, TASP1, SCYGR10, VPS26A, PDZD7, CASP8, CHD7, MAML1, HOXC12, GRM6, HDDC2,
SELENON, IGF2R, ATP10D, EPHA7, XRRA1, TMEM50A, KDM3B, HMGN2, MIX23, MSL1, MRPL57, PBX3, ITCH, LBR, FBXW7, TMEM39B, BST1, MAPK1IP1L, CPNE4, SCML4, SSU72, MARCHF8, LYSET, RTP4, ZNF502,
FBXL3, GPR132, LRRC10B, ZNF43, KLK8, RNF175, SUPT6H, PPP1R36, ASPDH, RPS9, ZNF853, UGT3A2, SLC5A2, EPG5, TRIM8, PDCD10, SLC35B4, OR4D1, SERPINA1, ZNF234, HIF3A, THG1L, PTH1R, SDHAF3, MRPL48,
SAMD3, RNF128, OR6C68, AMPH, ISL1, SNIP1, AVPR1A, ULBP2, KNOP1, BYSL, ACTRT2, SLC32A1, GRIK5, ABCA1, TMEM170A, DNAJC19, SLC1A5, PLAAT4, AP4B1, PON2, RAB3B, SYK, ZNF580, RPS10, MCTP2,
FJX1, SOX8, MGAT4D, OR2F2, SESN3, C3orf62, PRRT4, GMNC, DDX28, CDC42EP1, SFXN4, SMIM31, MYL5, CCNB1, QTRT2, IKBKB, SPRED2, NECAB2, MARCHF6, PFDN2, CD9, RABL2B, PDIA2, PPP1R14A, PRRX2,
PHETA2, DNAH11, NMRK2, DCDC2B, PIP5K1B, KLHL17, FOXG1, NDE1, RMND5A, RAB42, OSM, ABHD6, FBXO32, KCNT2, CEP192, UNG, TRAM1, RPL17-C18orf32, AGAP1, VWA7, MC1R, ANKIB1, SAMD11, KLHL40, CFAP57,
CDKN3, BBX, AKR1C2, HES5, SVIP, SLC26A9, TSLIG1, PDCD4, DUSP9, KSR1, SLC67A1, ANXA3, SAP30BP, HNRNPH1, COXFA4, FKBPL, SPCS2, MAF, OR6C2, DPYSL4, AP1B1, CD79A, CHRM1, SQSTM1, CCDC107,
KCNK6, BCL2L2, UCP1, CARD6, IL17B, ODF4, OR2B11, MYRFL, IHO1, PRIM1, SHQ1, TRAV8-2, RNF222, UBXN4, KCNH4, CLDN12, ATP5F1D, UFC1, FGF17, RASSF4, HSD17B12, ANKRD20A3P, KLF4, FAHD2A, ECHDC3,
ENOPH1, PHKB, LOC645967, KLC1, TH, IGHV3-38, GABRR1, IQCJ-SCHIP1, SLC37A3, PITPNB, FCRL5, RBM7, TM7SF2, GDAP1, PMP22, GDF5, ACHE, STK39, EXTL1, EAPP, SMIM30, HLA-DMA, OPRPN, NKPD1, DOCK7,
ZNF346, KRTAP5-5, LDOC1, FAIM2, ASIP, AQP9, MBD6, TAF7, ISLR2, KISS1, TSPAN7, B4GALT1, EML6, XPNPEP2, NUMB, SFRP5, CNOT9, EPB41L3, ZPR1, SPATA9, AMY2B, STC1, DGCR6L, CLDN15, PTPRR,
VPS72, AQP4, ST14, NSD3, TLE6, SLC22A17, C2CD2, TADA2B, HES6, ANO10, LRRC8B, CYLC2, CPN2, ARHGEF11, BTNL2, RHOV, DACH2, ARIH1, PALS1, DNAH10, SLC12A9, GZF1, CCDC191, CNTN5, U2AF2,
RPL36A-HNRNPH2, AVPR2, GPHRB, FYRD1, SYNJ2BP-COX16, IMPG1, C7orf33, PGGT1B, TMEM115, IL2RG, QKI, ZFR2, ADA2, KRTAP1-4, SNAP25, C6orf62, ZSWIM5, PIGB, NUDC, IGLL1, KBTBD7, SLC26A6, FABP7, NLGN4Y, GPR108,
TMEM161B, MS4A4E, LY6H, INPP5E, EGLN3, UTP15, TBC1D30, POFUT2, ABCC2, TRBV6-6, NSDHL, TMTC1, VANGL2, FGF7, DUSP12, RAB26, OR2F1, OTUD5, FPR2, UBE3A, CEP95, KRT6A, XRCC1, DIAPH3, STEAP4,
IQANK1, OR6T1, UCK1, CBL, OCEL1, FKSG62, C1QL3, VPS13A, IL22RA1, TBC1D22B, AKAP1, ENO3, REEP4, FGF5, CLC, STUB1, CNPY2, TPRX1, ARHGEF6, ZNF888, ATR, ADRB1, USP32, PAX9, RHOT2,
GARIN2, CNOT8, PCSK1, FEZF2, POLG2, DERL1, C8orf88, MT-CO1, ZNF771, LARGE1, RAP2C, TRIM38, DXO, HNRNPUL1, ATP6V1G2, KIAA1671, FZD4, CEP135, ABHD10, FBXO42, SLC25A45, IGFLR1, NLRP4, KIAA0232, CD82,
ERC2, OR8A1, LPAR3, SLC25A27, NKX2-8, UBE4A, NKAPL, FAM241B, CAB39, TAF9, PHTF1, ODR4, PLPP1, NPPC, DDIT4L, GPR88, ANKRD65, CLPSL2, ACOD1, GLB1L3, TIPARP, YPEL4, NAPEPLD, TXNDC2, SLC30A3,
TTC9C, F11R, PLA2G12A, ECRG4, TCEAL3, MPND, TSPAN4, IKZF5, EIF4G1, TRAF7, RAB19, EVI5, SQOR, CCNF, TNFRSF1B, IFIH1, TTLL13, IGFL4, RTN4, MIER2, TRABD, TMEM25, TBPL1, UVSSA, GAS1,
ZFAND2A, RAPGEF4, GLRX, FBXL2, PCDHA1, OTOG, HSPA1A, IRF6, FGL2, MBTPS2, BARX1, PARL, PYGB, FAM174B, BRD9, MBD1, DPCD, NID1, AIMP2, MFAP5, IDS, RNF126, CCDC184, DNAJA4, ZNF169,
EPSTI1, SOCS6, TNKS2, SKA3, GYPA, TTC31, CALML3, KCNE1, TPD52, POLD2, RND2, C17orf58, ITIH1, YBX3, NSMCE2, TMEFF1, SLC25A44, CCT5, FOXM1, ZNF773, KRTAP4-7, GABARAPL1, C6orf118, SGK2, EARS2,
PRDM11, ALKBH6, PRTN3, RBM15, UXS1, PDCD6, CASTOR3P, RBCK1, TTC9, CRISPLD1, CCDC181, TPCN1, FBXO36, GSTK1, ANKRD34A, ACTG2, VPS41, FUS, LIAS, KLHDC8A, SMYD4, KLHDC8B, ILKAP, C10orf67, PAN3,
MBP, BTBD8, POC5, GYPE, DIP2C-AS1, RAPGEF6, PPP1R14D, SPATA32, AGXT2, SLC26A4, OAZ2, PEMT, TMEM52B, MCRIP2, ASPM, YIPF2, R3HCC1, IGKV1D-42, DHX37, MAP3K5, BAG6, GATB, PWWP3B, OGFOD2, CTBP2,
XPA, BLTP2, ALKBH2, IL22RA2, DNAL1, CD3D, MANSC4, MRPS2, COL11A2, SLC5A8, NRCAM, USP30, TNFRSF8, ELP4, CLUH, DAZAP1, CABCOCO1, NOXA1, PDGFC, IFIT5, SNAPC4, TIMELESS, C1orf105, TP53I13, ZIC5,
AKR1E2, PAX7, PAFAH1B1, TRAJ25, ITPRIPL1, MFSD11, DHCR7, MTFR2, SUSD3, NAB1, DOCK8, ABLIM2, IL36B, DNAJB4, IL4I1, GALNT13, MSI1, CRAMP1, C5orf22, PACS2, PLEKHA1, EVC, NEK9, MERTK, LTAP1,
WNK3, RC3H2, ERICH6, RIF1, SRP19, GOLGA1, GCFC2, ZC3H3, MMP8, KIF5B, PCDHAC2, ATP13A4, TMEM217, CHMP2A, ARRB1, CYSRT1, ZNG1A, TBC1D19, IFT52, ITLN1, EMC8, SOCS4, RBBP6, TRPM5, HOXC6,
GRM5, U2AF1L4, GRHPR, BRAF, ZNF775, QPCTL, NIPAL4, CETN2, MCCC2, SSUH2, RAB11FIP5, NFKB1, PPP6R2, PLEKHM1, CCND3, RMC1, BTBD6, B3GNT3, NACC2, TEX13B, CNGA1, CRBN, CCDC71, ZNF641, PRKCB,
MDS2, NRIP2, CEP72, EGR4, ZNF608, MEGF10, LCE4A, USP47, LRRC8D, DIXDC1, ODAM, SCG5, LUC7L2, TDRD9, LRRC53, TUBB2B, PLBD1, GNAT1, LCN9, TMIGD3, ATP5MK, DNAI7, LAT2, CALD1, GPR39,
ACOT2, KRTAP4-11, DDX50, CRABP1, HAS1, G0S2, CCNI2, HAVCR2, MED29, C2CD2L, C22orf23, TRDMT1, CCNB2, OSBPL6, SNAI1, ALDH5A1, AGMO, UTP25, EOLA1, RBMXL2, RBPMS, MECP2, NKD1, NWD1, NUP153,
ZKSCAN3, CCDC178, STOM, ERAL1, PIN1, PDHA1, KIAA1143, SELENOP, UQCC1, KCNJ1, TUSC2, TCP11L1, HES4, RDH5, HAUS5, SLC24A1, STX12, FOXN3, CYP3A4, MED1, TMEM269, MARCKSL1, UBN1, CHRAC1, KIF20A,
SLC35B1, DUSP1, TAL2, CLEC6A, RETN, H2AC6, DHCR24, TMEM278, OXTR, ROGDI, PSAPL1, POU2AF1, LINS1, CDK11A, A2ML1, TMA16, NTF4, VTI1A, BUD13, THEM4, PPP1R21, CCDC149, ABITRAM, TLX3, SNAI2,
ARMC12, KIF5C, CLDN23, DDR2, LIAT1, MYLK2, PCED1B, PRICKLE3, WDCP, NDST2, PRKDC, NISCH, TICAM2, DPYSL5, SNX27, ZNF558, C2CD5, GAMT, TSHZ1, ZCCHC3, TNRC6C, ANO2, LOXL4, S100PBP, TAF12,
ERO1A, NRN1, EEF2K, HDAC6, UQCR11, GP1BB, SEZ6, TESK1, ADAMDEC1, SH3BP2, PTCHD3, ECI1, JCHAIN, RBIS, CPT1A, VASH2, VBP1, ANKS1A, CNTFR, FAM9C, LRRIQ3, NTAQ1, MPRIP, FAM209B, BABAM2,
CA4, CFL2, WAS, HMX1, SRD5A1, CCDC91, KCNMB3, CCR5, C1orf226, TLE1, NOPCHAP1, TERF2, HMMR, ALKBH5, CSGALNACT1, AATF, MBOAT2, YWHAZ, RNMT, NPHS1, BICD2, HDAC7, NDUFAF6, CPA3, CC2D1B,
USP19, NHERF1, WDR1, DGKZ, MCTP1, TAGAP, PXMP2, PKLR, ATAT1, TBP, SLC9B1, IL1RAP, RPS27L, CHCHD2, CLEC12A, SOX3, DACT3, AADAT, REX1BD, CDH13, KLK3, KLKB1, BTF3, RNF2, PADI3,
KIRREL3, PSKH2, POLR1H, LYPD6B, TMEM39A, TEX38, KLC2, PENK, STIL, BBS2, PPP2R5B, ZNF281, PPM1N, HECW1, SLC4A8, ARPC5L, TMPRSS13, CCDC60, KANSL2, RHBDF2, TAPBP, HNF1A, CHCHD6, SECISBP2L, PLEKHG3,
PITPNM1, MYBPC2, NPEPPS, MRPL40, TRNAU1AP, PDZK1IP1, SLC26A7, VAMP8, CCN2, EFHD2, PNPLA6, CACNG8, MEIOSIN, CLVS1, POLR2J, GLRX2, HCFC2, SMYD2, GBF1, DCAF5, KRTAP8-1, CPB1, SLC25A33, DRC3, INTS4,
RASSF6, ZNF33A, TIA1, DNAJC16, ORAI3, TWF1, CHIA, PTRH1, TSC22D4, TSPO2, SLC30A6, GMNN, PCNX4, VMP1, TUBG1, SART1, CIMIP2B, ABCC12, ASB1, GATA2, ETNK1, SEC61A1, CCL15, VSIG2, GSTM3,
MTR, DLGAP1, DSC1, ZNF429, ZNF207, MYO5C, PHF12, COL1A2, TRIM4, BCL2A1, ABCA10, MFGE8, ALG11, PLPPR5, PPP2R3B, RCOR3, MDFIC2, CSAG1, LRRC42, P3H3, DSTYK, RPRML, RAB3GAP2, IGLV2-8, SPOCK2,
TOB1, SLC51A, KCTD9, ARHGAP40, SYNM, AKIRIN2, TSTD2, MATK, DEFB1, NANP, CAMKK1, CMAS, NADK, MIA2, FRMD1, ZNF724, IVD, RNF34, STK40, NACC1, CFAP65, DYNLRB2, RLIG1, IFITM5, PLEKHM2,
TRBV10-3, RBM27, NRG4, RIN2, TRMT10A, STK10, TPH2, TCTN1, ZDHHC21, UNC5D, GPRIN1, TMED3, EIF2AK1, IFNGR1, CCDC88A, AMER2, ACSL1, INSL4, HTN1, RHOBTB3, TBX5, NTAN1, CWF19L1, TRAJ2, APOBEC3H,
NOA1, ARR3, RGS17, BOK, PLA2G3, CPVL, BABAM1, ZNF786, SHCBP1L, FCGRT, TBKBP1, PFDN5, MARCO, ATP2A2, PTGS1, ELF3, LYSMD1, BIN3, PML, ZNF274, POLR2D, TCEAL6, PLA2G15, PYROXD2, PLG,
C1orf141, ARHGAP45, BMAL2, CCDC88C, HCN2, MYLIP, SSRP1, CYP2F1, DYNC1H1, ZNF362, NALF1, FGFR1OP2, PTK2B, PPIA, RAB22A, KYAT1, TMEM107, C9orf152, GORAB, VPS51, CHI3L2, EIF1B, C12orf56, FDXACB1, CCL25,
TMEM140, ADAM17, NFKB2, LY6G6F, RAB40A, SPINT1, ZXDB, FGF14, FKBP15, ADA, AKNA, CD8A, FETUB, DISP1, LYPD3, AMPD2, TPO, LMTK2, TREML2, ZNF563, AKR1A1, ELMO1, TYMS, TUBB8, METTL2B,
LOC114841037, CLIC6, PLPP6, RCN2, SAE1, AP5S1, CENPW, TLL1, SLC17A5, MMP3, FGF12, SH2D5, CSNK2B, CHST6, FAAH, CLNK, GREM2, PCDH15, SERP1, TRMT1L, RASA4, RIMOC1, MICALL1, TMEM167B, CYP2S1,
HFM1, KLHL3, KAZN, SERGEF, CXCL3, OR2T4, CSAD, KANK1, APBA3, GDF2, NME4, FOSL1, AUNIP, CCN3, NELL1, WRNIP1, IQCB1, SUOX, C8orf76, TRAJ45, GTF3C3, CPSF2, TGFB1, TMEM169, PRPF8,
MAF1, ENKD1, ARK2C, LINC02881, TMPPE, GPR82, TACC2, MST1, KRT81, TRPV4, CRISP2, PCNP, SCAF8, RUFY3, ATP2B4, PLEKHJ1, ACVR1B, LINC02961, NPAS4, MPPED2, PI4K2A, ZNF737, TBXAS1, OR4B1, EXOC1L,
TSNARE1, TECTB, KDM4C, NECAP2, C1QBP, SLC39A5, HOXC8, PELO, ACO1, TM2D2, CTDSPL, TMEM273, PPP2R2A, RAD51B, TRAJ35, NRDC, HHLA2, CHPT1, PEX5, SELENOH, KCNH3, CFAP97D2, KAT6A, NFYB, PDS5A,
RNF26, HOXB3, PIP4K2A, SOX5, HORMAD1, SLC25A52, GOLPH3L, HCRT, STAT5B, MALT1, PCDHA6, SLITRK1, HARS1, ADGRG7, TMEM271, PLPBP, KDM5D, DNAJB8, RPS6KA5, C20orf204, PHF7, ARL2, DDX42, RAD9A, RNF213,
AS3MT, NAA60, ABCB8, PSG11, KRTAP9-9, AMACR, CNNM3, COX7A2, GHR, KCNN2, ARHGAP11B, H2AZ1, TFG, PRORP, TMX1, FNDC10, DFFB, CCDC86, NFE2L1, CCNG2, PAXX, TMUB2, MAP7D3, RPL23, SBSPON,
TMCO1, COMMD2, E2F1, HHAT, TCOF1, PRKAR1B, FCN1, DHRS2, PKDREJ, WDPCP, ENTREP2, SLCO1A2, MLX, KANK4, GPKOW, SIX2, KAT7, IER5, SEMA3C, CBY2, RNF220, GSTA3, RAPGEF5, BCAN, FBLN5,
RIC3, TNKS, AGPAT5, UGDH, LDHAL6A, SLC6A15, PRSS35, KCNE3, COL4A1, CTAGE1, DHX32, COA4, FRMPD1, IL33, SMAD6, SET, TLN2, PWP1, AVIL, PACRGL, GAL3ST3, EBF2, ADAMTS18, MTMR9, ARHGEF38,
CMTM8, ABHD3, ACY3, GNB2, PISD, RBM4B, EEA1, ZFPM2, RASAL1, TMEM42, BKGD, AKNAD1, CDH20, EDN3, ZDHHC22, LAP3, BTBD17, SERPINB10, DUSP5, PIGL, SSNA1, ZNF587B, MPST, BSCL2, ACTR10,
MTMR2, PROCR, KIAA0825, SMIM24, TRPM3, ATOX1, OTOA, THAP12, RNF14, AMBP, TESC, SMYD5, GABRB3, KRTAP2-3, KCNJ8, ELOVL6, BAG2, HTR3B, RPAP1, BCR, BCDIN3D, PWWP2B, ATP13A2, SNX30, GOT1,
IL27, FAM78A, VWDE, RHBDD2, MTAP, SLC27A4, CTU1, TTC39A, ZNF354C, SCAND1, DNAH9, TRPC7, LNPEP, PFKP, FOCAD, ATP9A, CDKN2B, VWA5A, FAM53C, IL4, ISM2, ZZEF1, FGF18, RNF215, ACTR3C,
VPS52, SPSB2, ST8SIA2, CYP2U1, FOXL2, ECE2, KCNK1, CCDC117, HNRNPC, CFAP119, OR51I2, KL, OR10A7, DBH, DMTF1, KCTD10, GPM6A, PPARGC1A, SYT14, DNAAF8, DNAH17, RUVBL2, BUB3, NOB1, PTMS,
RPS2, ZDHHC20, ADPGK, C20orf141, MGAT3, IL18, FAM161B, DUOXA1, DTL, ZNF316, ACP5, BBS10, HGFAC, ZNF16, SPECC1, KLHDC7A, VAV2, RBM14, POLR2F, SLC35B2, ATXN2, MMAB, PCDHGB6, FNDC3B, DSEL,
CRTAC1, OLFML2A, KAT2A, IFIT3, EXOC4, CACNG4, HSD17B8, CD300LD, BACE1, RPAP2, MED14, ANO5, OR6C70, FER1L5, CASP2, CBX7, IGLV6-57, DDX27, MICAL3, UHMK1, IL2RB, SOX4, RAD51, PIK3CD, DDX20,
KRTAP23-1, LTN1, ANGPTL6, ANXA2R, MT1X, ZFTA, DOC2A, DOCK2, ZC3H13, CBLB, KRT14, EPHX3, SLFN12L, NIM1K, NDUFAF4, KCNQ1, ANO7, CDPF1, SRFBP1, CUL7, CEP57, CELF4, WDR77, MGST2, TSPAN9,
MARCKS, ADH4, HSPBP1, TDG, ZMYND19, TTC33, DNAJC15, HEXIM2, RBBP4, PSG4, SHFL, CALM1, ITM2A, PCBP4, EHMT2, TSLIG3B, MEIS3, FBXO17, GPR183, MCHR2, ANKRD54, ST6GAL1, DLG1, MTFR1L, REV3L,
ALOX5, SVOP, GFPT1, SESN2, ERP44, TET3, PCMTD2, SRSF3, TDRD10, MAPK14, UBE2S, SLC46A1, AGAP2, LDB1, MKRN3, PLCB4, PSME4, CHRNA1, ANKRD16, FAM114A2, NPHP1, OR7D4, STAC, NVL, SRSF1,
C10orf143, HSD3B7, EIF4ENIF1, WDR83, CPNE7, LRRC7, PCDH18, SH3RF3, TRIM52, DIS3, RGP1, SPTBN1, SPATA20, RRAS2, RELCH, B4GAT1, PRDM7, ZNF557, GPR27, NFATC3, PCSK9, SPHK1, UBXN7, EDF1, IRF1,
SLC4A10, AEBP2, H2BW2, B3GALT5, RTKN, INPP5B, BCL2L15, CPLANE2, TTF2, IMPDH2, RINL, SNX15, FAM161A, UBR7, F13B, SMG1, VGF, CASKIN2, ABCB4, CIMAP1D, PCDHB9, MEMO1, LRFN2, UROD, HASPIN,
LYST, BAIAP2L1, DHX30, PSAT1, CCDC85C, MINDY1, LRP6, LRRCC1, NUDT5, TXLNG, SWI5, ACP6, NELFA, ZSCAN2, DDX18, ZNF470, LRRTM2, MGAT5B, SEPTIN6, LTK, SPOPL, TSTD3P, LHX8, FRAT1, TRGV1,
TMEM176B, INCENP, RPS6KL1, ZNF689, ASPHD2, SPOP, HORMAD2, NPR3, CD300LG, TSC22D1, RHOQ, PRDX6, EPHB1, SLC4A11, IRX5, CDH8, USP9Y, SLC4A2, TRAV39, GNG8, ARHGEF9, MYO15A, HOMER2, ELF1, MSX1,
BCAT2, AFG2A, TIPRL, TRAF1, TMEM275, VSIG1, BCAR1, CCL4, SLC6A4, SMIM3, DSG3, ARL14EP, MTA3, ZBED4, EIF3J, CORO6, SRD5A3, TLR5, MAPKAPK3, SACK1F, CD4, URAD, KIF12, TRIM37, H2AC21,
SNX33, CNGA2, RBFOX3, MOB1B, PXN, STBD1, HEATR1, MEI1, PER1, NFS1, LBH, ATF7IP, CD44, DTWD2, NPTN, ZMYND11, SP4, AFM, NBEAL2, ARHGEF28, MCF2, MDFI, HPGDS, THUMPD2, ACSS3,
KCND2, EDEM1, RAB27A, EGR1, AKAP4, PRPF39, ACKR3, ZNF277, HCST, TBC1D21, DEFB132, NUB1, YWHAQ, TXLNB, ABCD1, CINP, SSX2IP, CLEC9A, MAP3K13, PTP4A1, USP1, EMC2, ADGRG2, FZD10, ADIG,
SLC39A11, TTBK2, LSS, RECQL5, ALX3, EXOG, SLC30A9, WDR49, JUP, SPMIP4, ZBTB33, SAFB2, FZD7, TFPT, ANPEP, EED, ARHGAP27, CREBRF, CARF, TRBJ2-3, KAT8, APOM, SPDEF, PLOD3, SLC22A3,
HMSD, PDE8A, VLDLR, B3GALT2, ZNF136, PARM1, SERPINA5, TTC29, CSTF3, RSAD2, SCN4B, MGARP, DMRT1, C3orf86P, ZNF84, RDH13, TMEM106A, SLC18A3, IFI44L, TRAV8-6, SIRPB1, OSBPL3, CHM, FOXN4, CHURC1,
FSCN2, STK31, EFEMP2, HINT3, LKAAEAR1, IVNS1ABP, MIB2, SLC16A4, C2CD4D, FN1, ZNF384, PDZD8, FGF16, ING2, RASSF5, CLDN16, RAB31, ANK2, OR5A1, METTL27, ALOX12, TRPC3, RNF152, UGT1A9, DPH2,
OSTF1, ADAM29, MYL3, ESX1, ZBTB37, ZNF675, ABCB9, TM2D3, MTRES1, KREMEN1, HSD17B13, SLC7A10, MEGF11, UXT, ALKAL2, HS3ST5, RANBP6, SINHCAF, NDRG3, ST8SIA3, TFEB, KHNYN, OR6B3, CIAO3, SNW1,
MTUS2, GAS2L1, ZMPSTE24, ZNF474, TMEM219, PCDHGA2, HYDIN, SLC8B1, PKD1L3, SMIM9, SPMIP10, SOX15, SEPTIN3, WEE2, SPMIP5, LIPT1, SPRR4, RAB43, CNOT6L, LSG1, FNBP1, MOAP1, GLYATL2, BRD4, FKBP9,
APOBEC4, IFT74, ROBO1, EHD3, OR5B2, SLC45A4, TRAJ33, TMEM131, TRBV30, CARD11, HOXB6, PNPLA5, NEXMIF, AGO3, CAMSAP1, TMEM59L, ZNF831, MVB12A, KCNH8, OR51E1, RP1, SLC15A1, FEM1B, SNCG, FKBP8,
CD46, ZFAND1, INF2, H3-4, CD38, MAPK1, MAP3K7CL, SCN2A, RALY, NDUFS2, RPLP1, CARM1, SNRPF, MUSK, AIMP1, HECW2, FAM110B, WDR97, NMB, ZNF672, ZNF891, PPP2R2C, DISC1, TSKS, TBX15,
QTRT1, TMEM143, KIRREL1, CTLA4, CFAP77, C7orf25, PLEKHH3, NIT2, KLHL36, CHST7, LRP4, TBC1D12, XKR9, TSR2, SLC7A11, WDR5B, FBXL12, MED7, RAE1, SEMG1, LMOD1, PMM2, PPME1, C18orf54, UROS,
SNAP91, CCBE1, CLEC4D, RUSC2, GRAMD1C, SIX5, NHSL2, DMRT3, TTC21B, CSTA, GABRA2, ELP2, DHX33, DYNLT4, NEDD9, CLRN3, EFTUD2, GP5, EPHX4, TFPI2, SVEP1, TBC1D1, SIVA1, MYPOP, FOXK2,
PTGER2, NBPF9, RRAD, TRIM26, POMGNT2, TRDV2, BTBD3, FAM240C, MEST, RAB8A, FAM182B, ACAD8, TIPE2, ARHGAP15, TRAJ20, SNX2, ATP8A1, PFKFB3, TNNC2, UBC, DCDC2C, AP1AR, ZNF71, SRSF10, SMARCA5,
SHISA4, CACUL1, F2RL2, IGLJ6, PI4KB, MRPL51, TMEM86A, SORL1, CACNA1F, ZBTB32, GCC1, FSTL3, SH2D7, ACAD10, CMTR1, IL12A, IGKV6D-41, CCDC141, CEP78, ZSCAN31, COBL, ZNF443, GAPDHS, CD164L2, BUB1B,
OSGIN2, EIF3L, OXCT1, CDK14, SLC9A3, CDKL1, CTSH, DHTKD1, CREG1, FASTKD5, LYPD1, PREP, THEMIS2, E2F5, LARS1, ACADVL, MMP28, TBPL2, SMG7, PRSS54, ZNF517, PCID2, SOS2, HS6ST3, NKRF,
HOATZ, GGT6, SLC7A6, SIK3, GALC, RRP1, C5orf63, UBE2Q2P16, QDPR, KDM1B, GLTPD2, PTGR2, CDC20, ZNF582, CDR2, FAM174A, CAND2, CEP76, CPT2, DNAH1, TMEM71, NEMP2, PAXBP1, NSRP1, PKD1,
RPS19, UBE2D2, RAB11FIP3, VASN, ERFL, SCARF2, SEPTIN1, ZDHHC1, SPTBN2, SH2D4A, PPP5D1P, RNF186, ROBO4, MRPL45, VPS28, CLMB, KPTN, CCDC3, SPATA13, UMOD, SYCP2, ACADM, HRH1, TGFBR3, RAB2A,
SPATS2L, CALML6, MARVELD1, SRC, TEC, BEX1, EIF4A3, GIMAP8, C1orf216, GJA1, ZFYVE26, ADHFE1, CAPNS1, LIMA1, PPP1R11, SLC24A4, MIMS1, KIF23, EIF1AD, TADA1, ARHGAP9, GPATCH3, DMRTA2, HS3ST3B1, MICU2,
FGF22, CD7, ATP8B2, C6orf141, TCERG1, PRSS1, GPI, RIN3, PLEKHM3, HTRA2, IRX4, PRKN, DHX9, RBM42, GNG3, GPR4, RAP1GAP2, MTHFD2L, PNMA2, TOGARAM2, PLGRKT, TNFSF13B, AGBL3, C10orf71, C2CD3,
THAP11, NHLH2, MYBPH, ST3GAL3, STK36, MRPL4, CECR2, CRPPA, CXCL8, S1PR3, COPE, WAC, CNFN, CLEC3B, POR, TCF20, IFT27, LMBRD1, RABGAP1, UBL7, CCDC70, MCM8, MSH4, ITIH3, SH2D1B,
ITGAL, CEP57L1, KCNH2, SLFN5, PSMG4, DUSP10, TLR4, ISOC1, KIF26B, FAM219A, ITGB5, C1QC, P2RY10, DSPP, SOAT1, ADPRM, PMS2, UBE2E3, TIMD4, SNAPC5, DNAJB14, USP11, KLF2, RAI2, PRRT3,
MTMR14, KIFBP, HOXC5, CD160, ASB10, NACAD, RICTOR, PRTFDC1, BOP1, WDR53, CHEK2, NAA25, ENO1, MTMR12, ERH, SDF2, DEPDC5, TICRR, PAG1, IZUMO2, NTNG2, ERMAP, PTPRN2, HOXA4, FSD1,
TUFM, PLCZ1, ENPP6, SYMPK, TEDC1, NEIL1, IGLV4-60, CLPX, RNF187, HERC1, SPAG6, MEIS2, PMPCB, PDXK, ATP11A, RASL10A, MAPK6, FIBCD1, COX5A, DIO3, NCALD, JSRP1, PLPPR3, ACO2, SMAD2,
MYH13, WDR38, TMEM132B, ASPNAT, HLF, RSRC2, SLC35H1, MARVELD2, HYAL3, USF2, CISD2, PLA2G4B, MKLN1, DCD, BFSP1, ITGB2, RAB36, MAPK8, INTS5, ZMAT5, FAH, LOXL1, C4BPB, KLHL22, DENND4A,
MIEN1, DAZL, UGP2, INMT, BRD2, KTN1, C1orf162, NOS1AP, KRTAP9-8, STX4, DNAAF9, TRIM44, AAGAB, TTLL4, FAM13B, PRRT1, ECSCR, TAF8, TESPA1, GATAD2B, ADAM30, WNK1, ADAMTS5, PILRA, STMP1,
ZNF337, EEF1A1, C14orf93, CTNND1, ZNF778, UPK1A, H2AC11, TGIF1, RALGDS, TTC6, IDO1, ITGA2, BARD1, RNF44, ETNK2, SARAF, GGCX, HNRNPAB, C1QB, VWA3A, BRWD1, RHOG, FMN2, NAPSA, DYTN,
FAT4, LRRN4CL, PSMD11, SLC35F3, EXOSC7, PCDHGC3, DHX34, ALG1, HACD1, UNKL, SIM1, RMI2, PURB, CAAP1, TSN, COL9A1, ATRNL1, SRSF2, PTPRD, COPG1, LDB2, ZNF596, SLC14A1, MTBP, INA,
PPP2R5A, PIP5KL1, KCNJ15, JAK2, TSLP, S100A7A, BCO2, KLHL24, CDH17, SLC6A5, CLXN, MDM4, SLC25A14, PDCL2, HPCA, CSRP1, FAM3B, PSMC2, ACSL5, SIMC1, LZTS2, PODXL, CREB3L4, KRT6B, CD74,
DISP2, PFKM, USH2A, EBNA1BP2, EFR3B, POMK, TMEM127, TRDV1, PITHD1, AARSD1, SFT2D2, TUBB3, DCTPP1, GUSB, DAGLA, DIAPH2, REG4, UQCC5, PLXNA3, ZNF217, FAM135B, VGLL1, IGLV9-49, CCDC160, MTRF1,
EXD3, OR6S1, STARD13, LENG1, SSPN, SGK1, DCTN3, TACC3, PLK3, FAM186B, ZNF383, TRAPPC4, CPXM2, OR8K3, CALHM5, MAPDA, HNRNPF, SETDB1, TOX4, UPP2, CUTC, SIGLECL1, RPH3A, CCDC194, DPT,
ITPRIPL2, TXNDC8, CENPT, CYP51A1, ENDOU, BRK1, TRAIP, STRIP1, PTCH2, PYURF, DGKB, CCDC188, TMC6, TRBV6-2, TUT1, CUX2, NCAPH, TMEM102, PSD, CALM3, SNRK, RHEBL1, PNPLA7, WDR59, ZNF165,
NUFIP2, ALCAM, DPH5, ANXA2, EOMES, TSFM, ACSL4, SELENOT, BHMT2, NDFIP1, ZNF721, ZNF182, MRPS18C, ZNF709, RASGRP1, BTK, TMEM234, ECHDC2, KIF18A, SLC16A5, NCKAP1, COXFA4L3, GPC6, H1-10, PHLDB1,
TECPR1, AHCY, TMEM38B, SERPINE1, ASMTL, COX20, SNURF, FTHL17, BHLHE22, MYC, TARS2, CACYBP, LARS2, UQCC2, ZIK1, MSH2, FBXO11, HIVEP3, WIPF1, FER, MRPL58, TUNAR, DOP1A, FZD2, NAT16,
SF3B4, FCAMR, CAPN13, GTPBP2, ANKRD46, SCGB3A1, DUOX2, CYP2B6, MTCL3, H2AC7, SPINK8, PPP1R18, ARSG, PGAM2, MRI1, SEPTIN4, TRBJ2-1, TMEM100, MT-ND1, STAG1, ZNF385B, FOS, MT-ND4, PCDHGB1, SF3A3,
ACKR5, RABL2A, NLRX1, TMEM204, PI4K2B, PUS3, LAMP1, CGB1, MESP1, GPR55, NEK1, OR10C1, OLFML1, GINS3, NDUFA5, GALNT7, TSLIG3A, NOL10, SPNS2, BEX5, INTS6, CTTNBP2, INTS9, PBK, PPP4R3B,
HYPK, EEFSEC, CLDN5, SPRYD7, HBD, RGPD5, RPEL1, SLC38A7, FILIP1, BLOC1S1, SEC14L5, EIF2AK3, PIWIL3, FAM177B, SNX20, LPP, MDM2, KIAA1755, DENND5B, LHFPL1, BRWD3, ZNF442, MRPL43, RIMBP2, MLIP,
ATG2B, KIAA0513, MAPKBP1, CDHR1, LIMK1, CDK18, DNAJC30, OGN, RPS6KA4, UFSP1, SLC26A3, RPL39, ANKRD31, USP38, LRRC66, ARHGDIA, ACSM4, ZNF546, EGLN1, PIGW, CDCA2, HOXC10, RNF212, PLXNB1, MYOZ3,
MKI67, LTBP2, HINT2, SDAD1, PCYOX1L, FGD5, CFAP58, OR13C4, TUBB, CARD10, DCPS, SHC4, ETV7, SIM2, TENT5A, FGD1, SH2D6, TRAPPC3, RNF10, DRC9, NECTIN4, HOXD4, HSDL2, IGSF11, RAB32,
APOA2, CAPN1, METRN, PNN, KRTAP13-4, DAPP1, NCBP3, NPM1, BBS7, NCOA7, PTPRA, GPBP1L1, PDLIM5, TOPBP1, GSG1L, MS4A6A, OPA1, STK25, NEK10, SSBP2, LACTB2, KLF8, SCRIB, ZNF454, GHRH,
ADM2, TLR6, UBE2M, CACNA1H, CTXND2, PARD6G, ZNF787, POLR3B, MOBP, LRP1B, RRP8, ZDHHC15, FTCD, PDE7B, DPH7, DENND2B, DYM, NUP133, SERPINB7, SMIM39, DOHH, PUM2, ACVR2B, CCDC69, UPK3B,
EDIL3, GUK1, TRBV7-9, GLB1, EIF4EBP3, CCDC171, CRY2, TMEM225B, SLC4A7, TMEM177, PIK3C3, SLC38A8, BBOX1, KCNJ12, MYO6, SELENOM, YPEL2, KIF1B, ARHGAP24, STARD10, HUS1, IL17RB, PPIL4, TMEM132A, DFFA,
CD80, TBC1D22A, KDM8, UBLCP1, HDHD5, IL13RA2, UBE2QL1, ALYREF, RANBP3, RFPL1, EIF2S3, OTUD1, ZNF581, SLC25A24, FAM110D, SNRNP200, ZCCHC24, BPHL, HDAC8, FHIP1A, ORAI2, TRAJ53, FGF1, CIRSR, NUDT22,
ATP2C2, APOBEC3F, ACSF2, MICOS10, MRC2, DCAF4, RBM24, ACTN1, NRTN, ARHGAP42, RASGRF2, GLB1L2, BRCA1, NKTR, IRAK4, NIPSNAP2, FSAF1, C11orf65, JADE3, SLITRK3, PANK4, TP73, NPRL3, EDNRB, LSMEM2,
RCN1, PRR25, WWP1, C1QTNF9B, AGR2, CLIP3, CHRNA6, TAX1BP3, BIRC6, GLIS2, SYS1-DBNDD2, NSUN4, PRMT1, DBF4B, GCC2, MXD4, NRSN1, FNDC8, NMRK1, YAP1, RNF149, RASGEF1C, TMEM88, SLC67A1-AS, ACP2,
TIGD6, RASSF9, SOSTDC1, WFDC6, SERINC3, SKI, ARRDC5, MAN1C1, NCBP1, HPS1, C2orf15, KLHL35, EPB41L1, BCAP29, MRAP, SERTM1, GABRA1, ARHGEF19, PDGFD, ZNF214, TEDDM1, KCNAB2, KDELR3, RAB11FIP4, SEC14L6,
ZDHHC11, PRRC2A, NAA11, YJU2B, MDFIC, BTN3A3, FRRS1, MMP14, PRMT6, MYOCD, OR51A2, AJM1, TDRD5, ZBTB8B, ZNF215, HELZ, OR10G7, PRDM12, CFAP299, KLHL21, PEX2, VSIG10, PCOLCE2, ZNF98, DCLK1,
SETMAR, LILRB1, GSDMB, CUZD1, BAALC, CD84, CCNO, F2, ASB7, ASAP3, YIPF5, MTX3, TERB2, RAP2B, CEACAM4, HERPUD1, IL1RAPL2, HMGN1, TCFL5, VCX, LDLR, ANKRD22, DDA1, ZNF117, OR1Q1,
ACTA1, KHDRBS2, SLC28A3, ERVMER34-1, BLOC1S3, C6orf47, SOCS3, NLRP1, ANKHD1, TGM1, CYP4B1, AZI2, UNC45B, LOC730098, DNAH8, SH3BP1, SFTPB, SF3B5, GSC, LCP1, BCL10, ABT1, DECR1, PROX2, KIAA1549,
TRGV8, FTCDNL1, TDRP, CCDC38, SPDL1, CCDC180, VPS8, LURAP1, IGLV7-46, SPANXB1, SORBS3, CARNS1, CHORDC1, CCDC125, PCMT1, TST, SMC2, LHX4, LGR5, SACS, GLIPR2, FYB2, ZNF808, CPXM1, SSMEM1,
NDUFB3, CNKSR2, RAPSN, ADAP2, SLC17A6, SNRPA1, EEF1A2, MYF5, GALNT8, RTL8C, MT1M, CCSER2, ADIPOR1, NOL8, EPHA5, GPR162, SDK1, PLD4, ANKRD18A, KCNK7, CD69, ZNF879, PRAC2, MINDY4, DAD1
